Organism: Xenopus tropicalis
Source: Gene Ontology annotations
Aspect: biological process
Further genes annotated only to more specific terms: 584
Evidence codes: IBA biological aspect of ancestor; IEA electronic annotation

Genes annotated directly: acts upstream of or within, IEA (11):
- LOC100491133 (tyrosine-protein kinase SRK3)
- LOC101733045 (tyrosine-protein kinase SRK2-like)
- notch4 (notch 4)
- lama5 (laminin subunit alpha 5)
- LOC100491469 (tyrosine-protein kinase Srms)
- shh (sonic hedgehog)
- dll1 (delta-like 1)
- mecp2 (methyl-CpG binding protein 2)
- met (MET proto-oncogene, receptor tyrosine kinase)
- jag1 (jagged 1)
- inhba (inhibin subunit beta A)

Genes annotated directly: involved in, IBA (8):
- axin2 (axin 2)
- irx1 (iroquois homeobox 1)
- irx2 (iroquois homeobox 2)
- irx3 (iroquois homeobox 3)
- irx4 (iroquois homeobox 4)
- irx5 (iroquois homeobox 5)
- LOC116406464
- mkx (mohawk homeobox)

GO term: cell development
The cellular developmental process in which a specific cell progresses from an immature to a mature state. Cell development start once cell commitment has taken place.
Identifier: GO:0048468
Parent terms: is a anatomical structure development; is a cellular developmental process; part of cell differentiation
Child terms with annotated genes: chondrocyte development (6); epithelial cell development (18); osteoblast development (1); germ cell development (56); glial cell development (8); hemopoiesis (89); cell maturation (16); developmental cell growth (17); neuron development (346); stem cell development (35); muscle cell development (52); cardiac cell development (12); establishment of blood-brain barrier (2)
